microRNA set: Terpenoid backbone biosynthesis
Species: Mus musculus
Database: miEAA, KEGG mature

microRNAs (46):
- mmu-miR-302a-3p
- mmu-miR-292a-5p
- mmu-miR-3068-5p
- mmu-miR-3089-5p
- mmu-miR-302b-3p
- mmu-miR-181a-5p
- mmu-miR-136-5p
- mmu-miR-5127
- mmu-miR-294-3p
- mmu-miR-26b-5p
- mmu-miR-883a-3p
- mmu-miR-3961
- mmu-miR-150-5p
- mmu-miR-3104-3p
- mmu-miR-295-3p
- mmu-miR-5133
- mmu-miR-339-3p
- mmu-miR-127-3p
- mmu-miR-1927
- mmu-miR-380-3p
- mmu-miR-1298-5p
- mmu-miR-105
- mmu-miR-122-5p
- mmu-miR-335-3p
- mmu-miR-493-3p
- mmu-miR-26a-5p
- mmu-miR-302d-3p
- mmu-miR-546
- mmu-miR-1194
- mmu-miR-7b-5p
- mmu-miR-24-3p
- mmu-miR-690
- mmu-miR-3077-3p
- mmu-miR-3473c
- mmu-miR-3106-5p
- mmu-miR-291a-3p
- mmu-miR-124-3p
- mmu-miR-5114
- mmu-miR-340-5p
- mmu-miR-3471
- mmu-miR-466l-3p
- mmu-miR-883b-3p
- mmu-miR-669n
- mmu-miR-592-5p
- mmu-miR-3475-3p
- mmu-miR-290a-5p
